# protein lipoylation

Organism: Danio rerio
Source: Gene Ontology annotations
Aspect: biological process
Evidence codes: IEA electronic annotation; ISS sequence or structural similarity

The lipoylation of peptidyl-lysine to form peptidyl-N6-lipoyl-L-lysine.

Genes annotated directly (2):
- lias (lipoic acid synthetase): involved in, IEA
- lipt2 (lipoyl(octanoyl) transferase 2): involved in, IEA; ISS

Identifier: GO:0009249
Synonyms: peptidyl-lysine lipoylation; protein-lipoic acid cofactor linkage
Parent terms: is a peptidyl-lysine modification; is a protein maturation
